cleavage nucleus
Drosophila melanogaster, FlyBase phenotype annotations (phenotypic class, or the anatomical structure affected)

Nucleus found in the embryo during cleavage stage, including stages 1 to 4.

Identifier: FBbt:00000055
Parent terms: is a cell component; part of cleavage stage embryo

Genes whose perturbation gives this phenotype (14):
- Cp190 (Centrosomal protein 190kD): Cp190<2> PMID:16051175
- gs(1)N41 (grandchildless N41): gs(1)N41<1> PMID:1879360
- Fs(2)Tek (Female sterile (2) Tekele): Fs(2)Tek<1> PMID:2503422
- thr (three rows): thr<1> PMID:7867508
- cup (cup): cup<21> PMID:9118812
- swa (swallow): swa<2> PMID:7507030; swa<unspecified> PMID:12431375; swa<1> PMID:7507030; 2 more
- gnu (giant nuclei): gnu<Z3-0591> (maternal effect) PMID:14665672; gnu<Z3-3770A> (maternal effect) PMID:14665672; gnu<305> PMID:15226379
- Res (Resurrector): Res<1> PMID:7867508
- tefu (telomere fusion): tefu<atm-6> (germline clone, maternal effect) PMID:15296750
- Fs(2)Tar (Female sterile (2) Tarhos): Fs(2)Tar<1> PMID:2503422
- gs(1)N26 (grandchildless N26): gs(1)N26<1> PMID:1879360
- dop (drop out): dop<1> (maternal effect) PMID:1497881
- par (paralog): par<X1122> PMID:1879360
- KCNQ (KCNQ potassium channel): KCNQ<53B> (maternal effect) PMID:16267222; KCNQ<42B> (maternal effect) PMID:16267222; KCNQ<35B> (maternal effect) PMID:16267222; 2 more
